GTF2B (general transcription factor IIB) (part 1 of 3)
Homo sapiens, TFLink, small- and large-scale evidence

Targets (11313):
PTPRJ DSCAML1 SRP14 TIMM10B EXO1 TMTC2 PDE3A ELOVL4 PGK1 SH3D19 CCDC121 GPR84 SLC9A8 CCL27 KATNA1 PTP4A2 ANTKMT RPL36A RHOBTB1 MBD6 ZNF433 FLAD1 RP2 UBAP2L HTR1A
EEFSEC SPOUT1 RAB3A GTF2F2 RANBP3L TANC1 EP300 TEX48 CD180 ATP10D EIF5 PPP2R1A DCUN1D3 FHIP2B CCR9 PPP1CA ANAPC10 SPIN1 SQSTM1 ZNF213 ATG10 PKDCC BUD31 ACADM MRPL41
CD58 PAPSS1 PELO SKA3 SLC25A39 SIGLEC6 RELL1 SLC68A1 C12orf60 GEMIN7 CSTF1 ABCG1 ABCC10 C11orf91 SIN3A TOPORS CARD8 SLC25A27 POU6F1 TIGD7 IL15RA EHBP1L1 ARPC1B VPS45 CISH
HMGXB4 TBC1D8B MYO5A ITPR1 ITSN2 FAM120C EIF2AK3 SOSTDC1 ZNF280A EHD2 DCSTAMP FMR1 APOA2 ZNF613 ZNF808 SLC26A11 ZNF30 CALM3 WDR54 COQ7 CITED2 PPM1K MMADHC FRZB TAF13
SERINC3 ERI3 NDRG2 MSRB3 REC8 PCNX3 SLC39A3 OR8S1 CA11 BHLHE41 GPR63 POLE4 TRAJ9 MRPL15 STAT2 RPA3 UBE2J1 ERCC8 ANXA11 SLCO4A1 ORAI3 FADD MNAT1 DDX27 MPP3
TAF9B TMBIM6 MUTYH ZNF8 CTDSP2 ANKRD52 IRF9 ZNF10 ERBIN DDX47 PARP9 GEMIN2 UBE2D3 LPCAT2 ZBTB10 TACC3 SSU72 TOMM40 CCT2 IRF2 SLC16A5 IFI35 IGSF9B MACO1 MRPL3
C1orf105 ABCC12 FN3K IFTAP ESS2 SETX ZNF483 GSN SNAPC3 ZSWIM4 GLI4 TFRC ZEB2 ENY2 BRCA1 TMEM185A DMXL2 KLHDC1 PPIP5K2 C17orf75 LRRC70 FEM1A COPG1 EML3 ZNF786
CDK5 PAFAH2 ZDBF2 AZI2 CD72 UHRF2 NDUFA11 SDAD1 VCL VCPIP1 MEX3B WDR25 RBM43 MAN2A2 TIMD4 SPEN GPHB5 LAX1 CLTA PDK1 HDDC3 TBC1D24 KCNJ2 NT5E QSOX1
RPRD2 C16orf54 SYK IQGAP3 TMX4 IER5L MIA3 SEC22B CDC23 CCDC141 TIMP2 IGFBP4 CCNB1IP1 CLEC6A SEMA6C HSPA8 AP2A1 EBI3 NAMPT BAZ2B GTF3C2 RAB35 ZNF609 CROT TUBB4A
CHD1L PHF14 TLE1 ZNF630 ADGRG1 PCYOX1L GXYLT1 COMMD10 POMT1 PIM1 TAF15 TMEM182 TRIM13 PNPO ZNF394 FGF2 NOL10 ZBTB8A SAMM50 SPMIP11 ZNF189 MPP2 BACE2 STUB1 JSRP1
RPS14 SLC20A1 RBM4 ZMIZ1 CFAP96 ALG5 MYL12A ACAA1 IGLV3-25 FAM50A NFKBID TIFA GLDC ACOT12 ELF1 ASRGL1 SASS6 ACP5 GALNT6 APRT ZNF449 VPS41 LLPH DDOST CCDC33
ZNF528 COQ10A BMI1 C18orf32 ZBTB17 ELAC1 TMED2 SLC35B3 RIOX1 CLPSL2 CACFD1 KPNA6 KANSL2 TMEM41B CD44 MICB GLIPR1 WDR31 CLIC2 PECAM1 E2F6 HPS5 BTLA ATP6V1H RPS27
PKN3 MYD88 OTULINL SECISBP2L LRRC57 RIC1 MSGN1 PRMT7 YEATS4 MITD1 NBDY BPGM FBXO10 ZNF174 DIO1 UBE4B FAM193A METTL13 NOA1 CIB1 IQGAP1 YARS2 SRP68 ZNF622 FRAT2
UFM1 SLC4A7 NUP54 TOMM20L NAPA BORCS6 RUVBL2 PUS10 TP53INP2 NHERF2 PURB DCAF5 TBC1D16 PAK1IP1 SAMD15 BNIP3 TCP11L2 SCARA3 NDUFS3 SERAC1 GLE1 ZBTB34 MED19 EIF4H PRIM1
TMCO4 MRPS15 ZNF615 RETREG1 CPEB2 TSPYL4 CA14 ZNF805 RFX5 ERCC6L2 GADD45A LUC7L KRAS PLEKHF2 TUBA4A LTV1 OR51B5 S100PBP NMB NID1 ARFGEF3 NOCT SYS1-DBNDD2 CASC3 LTN1
RSL1D1 ZCWPW2 PTGR3 CASP8 LRP4 SAMD4A NOC4L SMS POU2F1 ZNF277 RNF214 GREM2 IGHMBP2 SLC29A2 EFR3A EXOSC1 RNF146 ELL3 DCP2 KIF7 ELMOD3 CBARP RPP25L PROS1 HS6ST1
TPX2 SLC9C1 SMYD2 UBXN2B TCFL5 MAP2K1 NAPB ORMDL2 HIBCH YWHAH EXOSC9 DYNC1I1 CD52 WDR91 FAM110B FKBP3 SMIM7 CHPT1 THOC6 IFT74 TM2D1 CAP1 TNFAIP8 UPF1 C6orf52
ACVR1 DTWD1 SMIM12 POGLUT1 ASH2L MYL6B SEMA7A CCR7 ENPP3 CNOT6L STX16 CCSER2 PDE4D NTHL1 OR10AD1 CIP2A FKBP8 CALCOCO2 SOX18 NIPAL3 CD86 TBC1D4 NUDT19 LPAR1 FAM162A
IRF4 MAGI3 ERH ZFYVE27 SNX5 CENPK RTTN GATA6 CHMP4C ANKRD17 SNRPA1 RGS14 ABHD14A-ACY1 PRMT9 NEDD9 ZNF749 AHCTF1 IL20RB SGMS1 INHBE ZBED11 ATF5 ITSN1 ADAMTSL4 ZNF275
P4HTM ZNF792 KLHL8 MCAT ZNF821 TRMT1L INTS11 ADHFE1 RNPEPL1 LRGUK FAM221A KDM3B EVC2 VAMP8 USP49 OTUD1 SYMPK DNAJC25 PBRM1 CDKAL1 ITPR3 MYG1 CYBRD1 NDUFV1 SLC71A1
ZNF746 TTC38 AHCYL1 SHLD3 KCNC4 CFAP58 PRR12 KANK3 STRIP2 NINJ1 F11R GLA OLFML2B PLXDC2 UBE2R2 LPAR2 GBP1 CDK9 NSA2 LIMCH1 BMERB1 TSSK3 CYFIP2 KIF1C TBCE
SNAPC1 UIMC1 CCR5 IMMP2L ZFYVE21 ADRA2B RAB23 NKIRAS2 NAF1 EHMT1 TNFRSF21 TMEM68 CACNA1S DSG2 LYSMD4 MGAT4A H2BC1 H2AC20 FARP2 ETFA SRI CDKN3 B4GALT4 RPS19BP1 ADAM28
TIMM10 RPL26 MDH1 RPF2 CBY1 CATSPERD NDUFB9 KLF2 NUP43 ZNF396 MAPK3 FBXO31 ARID4B CSK ZNF232 LRRC40 TMEM126B RNF34 RELB RAD51 ZNF318 CBR1 CPNE2 MAN1A2 H2BC18
MRPL11 HPF1 FZD7 HK1 ZNF230 SLC9A6 SLC9A9 NR1H3 EIF4A2 BTF3 SGCA ABCC5 SETD1B PPP2R5B ARF6 AKR1B1 MCU C22orf23 NAB2 PSMD12 ZNF680 UBE2T TSC22D2 NCALD POFUT1
RPL7L1 PDP1 FBXW7 CYB561D2 SLC39A11 CLN3 ZNF571 PSEN1 HSPE1-MOB4 PIK3C2A PRPF40A PLAU SHC4 NACC1 ZNF414 SLC22A11 RNF213 RPL37 ARPC2 GATC ZNF721 GDF15 KANTR ZDHHC24 DOK4
TRIM21 IKZF3 MTFR2 SELENOP ZFP14 GPR39 RAB5C TANK RAPGEF6 REV3L PRKACA TRAV6 WDR36 ANXA1 GPRC5B ADH5 PCSK5 RAC2 AGPAT3 DBF4B LRRK2 BCL7B MFAP3 JPH1 VPS33A
VPREB3 DDX60 SDE2 FBLN7 RASSF5 ZNF138 POLR3B DHX40 MCEE DCAF13 KRTCAP2 EIF3B CWC27 NDUFV3 LACC1 PCNX2 USP3 ACKR3 TIPRL PLIN3 COL4A3 UBXN8 LRRC63 FBL OR6N2
NRIP1 IGF1 RGS5 APBB1IP MBNL3 ERAL1 UBXN1 GBP3 MROH1 PDIK1L BIRC2 GNB1L ARF3 TRAV30 PLEKHO2 TYK2 SCD UQCC4 ZFPM1 NDUFA2 TAGLN DYNC2H1 SLC10A2 AP3S1 GIMAP8
TRABD2B DDR2 CENPF HEATR3 OVCA2 TOP3A TCAIM URGCP-MRPS24 TMEM106B PDIA4 DOCK5 NEMP2 ZNF226 CPLANE2 PIK3C3 TTF2 CBFA2T3 MFSD2A UQCRH SFT2D2 IFIT5 H1-2 MRPL17 NEURL2 SYP
RAB30 GFRA3 RAPGEF1 CAV1 DAGLA IGBP1 FOXO3 KAT6A CCDC149 RPL19 RALGAPA1 ME2 FBXW11 CSRP2 CNIH1 FIG4 RPL35A ADPRS SLC16A1 S100A2 MMP24OS TMEM186 REEP5 FUCA2 ANKRD22
MCMBP MYLK FARS2 EIF2AK2 NLN NEDD4 DNAJC5 NUBPL PDCD4 RAB9A CALR ANKMY2 SPP1 PIAS4 ZBED3 EGR1 KPNA2 INKA2 SH3BGRL NFATC1 FASTKD5 IKBKE TEAD1 PGAP4 SLC2A12
NABP2 HJURP PWP1 YIPF5 LPAR3 LY96 TRIM14 CD37 SRSF8 LZTR1 MYORG KCNK13 CCDC106 LAMA5 FCAMR ZNF670 PPP2R5E GRPEL1 CLINT1 ARHGAP32 DOK1 GNA11 ENDOG ADD2 TARS1
LONP2 SPECC1 KLF16 AQP10 POLG2 MED4 ECT2 DNAI1 GRAMD2A P2RY10 WDR44 FZD8 ABHD11 DHRS13 PPME1 TRAJ11 SLC25A40 NBEA SNRPC CPPED1 COX8A NSMCE1 MTUS1 ZNF573 CAPZA1
ATP8B4 NBPF3 LSM14B GTPBP3 FBXO28 SCRN2 TMEM131L AASS IDH3B FKBP10 RBBP4 MMS22L MINK1 TPGS1 SPAG4 ZNF324B PARD3 OXNAD1 GABARAPL2 EXOC1 CORO2A ARHGEF19 ABCB6 TAF10 BAHCC1
MNX1 GMCL1 PARL PEG10 SP1 WRAP53 ZNF445 FNTB ZFYVE9 TWSG1 TBP ZBED6 RILPL1 B4GALT7 MBD5 TBC1D22A ALOXE3 DDX6 ELF2 C14orf93 ERV3-1 LATS2 KIAA1586 TADA3 RAD23B
CPXM1 MYPN RPL39 PLEKHA7 SLC46A3 MAML2 SLX9 PTCD3 ARMC1 POC5 MYCN UTP18 GALK2 LMF2 DOP1B PHF5A PLCB4 TRAJ46 THBS3 ASAP2 IZUMO4 KAT5 OGFOD2 OTUD3 USPL1
CENPN ZMYM5 ERN1 MIX23 KCNJ13 HMGN1 HADH NT5C2 DDIT3 ACTN1 SLC14A1 RASAL2 PHC2 CLDN23 TMEM52 KIF18A SMIM29 ECSIT TBC1D15 C19orf44 ZNFX1 MANF NPM2 SH3BP1 YIF1A
DLG2 CD248 UNC119B PPP2R3C RPS28 ZXDC TSPAN17 ZNF333 CHST10 NRF1 BCL2 RNF216 CFAP70 TMEM253 PDE7B ZC3H12A RHEBL1 ST6GALNAC4 CDCA4 PANK1 ATP6V0A2 UCHL5 OTUD5 LRRC43 ZSCAN16
CD164 SPA17 VKORC1L1 GPR3 ZNF320 COL10A1 SBNO1 NWD1 HTD2 CMA1 MCM2 FAM133B AP3B2 KANK2 DCTN4 CCDC127 C1QBP DKKL1 DCAF1 CCT8 SHB NPHP4 OPRL1 PPP1R21 TSPAN1
DHX38 CALCRL FRAS1 CASP3 UTRN UQCRB KLF3 TRIM37 MFSD8 SPATA31G1 PLEKHA3 RELA WIPI1 CCT7 SLC13A3 DCTN1 CDKN1B DFFA BKGD ISG20L2 OR4N5 CDK2AP2 RGS10 FHL5 SLC38A2
RFX2 CSPP1 SPATA2 RALA LGALS3BP GLMP IGLJ3 ZFX PITPNA CRYGA F2RL2 QPCTL PDCD5 ZBP1 EFNA1 CCNI TIGD3 SWI5 TAAR9 ZNF592 TPD52L2 CAMK2G TRANK1 NUTM1 NDUFB6
PCCA SLC25A28 XRCC3 HEG1 SPATA20 ZNF416 USP38 FBXO32 CD74 GNB2 SMURF1 GOLGA3 SPCS3 PLD6 MPDZ SACK1D ATAD3A SAT2 ATAD2 NEIL2 AP5B1 APIP PJA2 CAPRIN1 LNPEP
INKA1 AKR1B15 SYNPO2 LPCAT1 CNGA4 PHIP MRRF PTCD2 FANCB MTSS2 HOXC4 CDC50A USF1 STAC DEK HOXD9 ZNF253 ASB1 RAB11FIP1 GAL3ST4 CCDC167 SP7 CDHR3 RAD17 RRP36
LAMTOR4 SLC40A1 SLFN11 BUD13 CD81 CHRNA1 DYNLL2 AZIN1 MMACHC INPP5B UBE2D2 CLECL1 ING1 ZNF519 MRPL58 SLC7A2 SLC25A14 EIF3J GDE1 ZNF410 TMEM268 ACY3 CHPF2 TNFRSF10B ZC3H18
KRTAP5-10 GTF2A1 TSN CCL25 PPP5D1P UBIAD1 MTCL2 VSTM2L RNH1 MISO1 NAA50 SPAAR RPL3 APOC2 HSD3B7 DUSP11 RERE SMCR8 RPL12 ZNF775 TMEM237 HMBOX1 GPR155 BICRAL L3MBTL2
MAP1S NHSL1 RNF8 ADAT3 UBE2V1 ACOT8 ZNF300 TMEM222 SCAF11 LMNB1 KLK10 SNN OR8D1 MUL1 PGM2 NAPSA APOD MRPS7 RNF151 FAM111A SERGEF DIPK2A CREBRF VTI1B CENPO
KIF3C TACO1 GTF2H5 TOR1AIP2 FBXL14 NQO1 GABRG1 HCFC2 HNRNPH3 VSIG10 H4C1 WDR37 SIRT4 PLD2 PSMD9 BLOC1S6 KIAA0319L SMKR1 TXNL4A SEPHS2 PEX11B SPECC1L HSPA1L KCTD16 ARHGEF11
HLA-DMA FKBP14 MFAP2 NADK ZNF254 CRYL1 TOGARAM1 MYLK3 IL13RA1 SLC17A4 ARMC10 MICOS10 TOMM34 RAB22A DNAJC25-GNG10 IFT80 CBR4 PSKH2 PABIR2 URB1 PPP1R3D PHB2 TM7SF3 ADGRG6 GNG4
MYB INVS CRK GOLPH3 ZC3H13 PRICKLE3 TSLIG1 CWF19L2 CMAS RALBP1 HIF1AN LSM4 ADAM23 GATAD2B MRPL10 GALNT5 CCDC22 ACER2 LIMK2 GINS4 SUN1 MINDY4 NEIL1 SEC23B FCHSD2
LINC03042 KATNAL2 ONECUT2 ENKUR NARS2 METTL26 NME6 TTLL12 SAPCD2 TSLIG2 CCN5 ZNF263 C7orf25 NXPE2 EFCAB10 SELENOK DIP2A KRABD3 TRAIP LDAH CLCC1 PLK4 TRMT2B TGFBR2 EFTUD2
DPM1 BZW1 ERRFI1 AGFG1 CUEDC2 SLC66A3 TKFC RIPK2 PIK3R1 HYI LRRC28 CHD1 POLR2A NOP56 GTSF1 PANK2 GMPPB PEX11A RSL24D1 UBE2O EPHX4 TENT5C CDK6 ATRNL1 TCEANC2
AKAP10 USP15 CNR1 CMTR2 DEXI ZBTB33 FRA10AC1 JAK3 HROB GPR15 SFT2D1 ALK VPS4B SEMA5A NHSL3 MAFA MOB3C WNK2 ZBTB7A TMPRSS11D TREX2 TIMM23B NPC1 XRCC5 ZNF843
PNPLA3 ARB2A RPL36 LARP4B PRDM4 PHB1 DEPTOR LOC645967 ADGRE3 SGCE ABRAXAS2 UBC USP16 ZFP69B INPP5A ST8SIA4 TMEM198 SPOCD1 SSBP4 STX7 CHRNA9 GNG3 ST3GAL4 FTCDNL1 FKBP15
BCL9 IQSEC1 PLAA ZC3H12D EMC1 ARL1 ACTR2 YWHAZ ICMT DRC10 SLC4A8 FAF1 U2AF2 RPS6KA4 TBC1D2B RECQL4 ZDHHC5 SFMBT1 TGFB2 AUP1 TMTC3 SLC35E3 SHF DARS2 IL17RD
WDR83 ID3 SCN9A HSPA13 ATG16L2 HK2 FGF9 JAM2 TRIM24 EPB41L4B TRAJ53 TIAM2 GNS KDELR1 ZFP2 RNASEK-C17orf49 ROR2 CCDC152 CXorf38 ALDH5A1 EXTL2 LYST RUNX2 ARHGAP9 ART5
PSMA8 HAPLN3 CPNE1 GPRIN1 CFAP53 AGPAT2 RAB6A CCNO SUMF2 ACOT13 SARS1 ANKS3 HES7 PFDN1 SNF8 MYBL2 FAAP20 CA2 CALM2 KCNH5 CCND2 SSBP1 NXPH4 CNOT1 E2F7
GDF1 ZNF763 NOD1 HPS3 KRR1 NUP62CL VAMP7 TMEM140 UBAC1 SPRED2 CMTM8 ZNF556 MATCAP1 RAB3GAP1 ERVK3-1 ASH1L FAM43B TNNI3K FOSB MAF1 MPG DDRGK1 ZNF133 ECHDC3 SOCS3
L2HGDH SPATA6 SETD9 BRD2 ZNF484 GSAP PARD6B ABAT UBE2L6 AIG1 TRIM41 TMEM177 RAB11A NPHP1 NBEAL2 PMPCB TIMP3 RRAGD VPS13B TICRR ABCB10 COL8A1 OSTF1 KCMF1 CRADD
AUNIP BLOC1S2 STAG3 EMC2 KLHL26 CCNL2 ANAPC16 GATA2 PARM1 RBM23 GLRX FAF2 PHTF2 MAGOH BRIP1 TPGS2 MLX CNOT2 FHIP2A HECTD3 UBAP2 FAM13C TIGD1 LRTM3 RPS29
FAT1 DPF3 SLC25A43 INTS14 EIF4E2 RBM42 SLC25A24 SPTSSA LOX CEP112 CLEC11A TUBA4B CUX1 ADAM21 KDM7A RBM38 NME1 BRD8 INF2 SRP72 UBXN6 KLHL3 GCNT3 FILIP1L HDHD2
HECTD2 PEX3 ZNF428 VAPA CYP2E1 EEPD1 ELOC PFDN5 PRPF39 RBM25 PNMA2 ZFYVE26 VMP1 DIPK1A CASS4 PSME3IP1 GPS2 F3 ZNHIT2 MCRIP2 RFC1 DCP1B PDK3 PNPT1 FABP5
SIDT1 WDR1 FOSL1 GPR65 VPS37A GIMD1 ARHGEF1 FAM184B SUMO1 SNX25 ANKIB1 MAGT1 FOXJ2 ADIPOR2 COX15 CNTROB SCAND3 TM9SF3 ZNF485 ZFP37 SF3B5 PDE8B SLC10A7 ARID3B ZFTA
GOLGA8B LRP6 C6orf132 OSBPL11 TNFRSF19 RAB29 HOOK3 EIF2B5 CCDC175 EZH2 MAGEE1 RNF208 ATAD3B ANXA7 GUCY2D SCYGR10 NUP210 SPTAN1 PEX5 CYP4V2 HOMER3 UBL5 LZTS2 CELSR3 PSMA3
SLC44A2 ITGAM SSH3 R3HDM4 FOXS1 ATP6AP1L MUC19 MECR RRP7A SLC25A22 DEDD ZRSR2 RPL7 ZSCAN22 CDKL3 RECQL PBX3 VPS35L CXCR3 POLM EXOC6B GPX7 KBTBD4 KPNA5 JMJD8
METTL5 POLK HEXA CNTRL KANSL1 POLR1B NCAPG PGBD2 RNASEH2C ZNF12 DAPP1 GHITM MTERF2 RPS6KA1 ZER1 OARD1 ZBTB40 FAM135A TAMALIN AGAP1 MYO9A DNLZ GFY ACADSB LEFTY2
FAM76A ENOX1 WDFY3 GNLY GTF2H3 ARL15 CAMK2D SLC35F1 ACBD7 TIMM13 NUP160 TBC1D5 HES6 ZC4H2 ZGRF1 GBP4 AFG3L2 ZNF354A RPS17 CREG1 GBGT1 NUP107 TMCC1 SERINC5 ANKRD34A
NPHP3 NASP DTX3 MSANTD3 PALM2AKAP2 EIF3H GOLM1 PLEKHB2 PGS1 TMEM115 CLEC9A TRAV23DV6 SLC8B1 PPM1G ATP6V1A YIPF7 DVL1 RWDD3 SPATA1 PROSER2 KCNN4 MMP10 PDK4 ACER3 CDK20
GOLGA2 NME7 EIF2D ANKHD1 BRAF RAN ZNF385B FICD WDR87 FBXL4 TIMM8A KLF11 PARK7 PLLP HTR1D SNX19 CFAP100 AP1G1 PPP4R2 RIT1 COL5A2 APOL6 C1GALT1C1L ENTPD4 TRAP1
ERMAP KIF14 ARSD EPGN TRIM72 CARD9 SLC75A1 SERPINB8 GLIS1 TCF7L2 CDIN1 SPN ZNF425 RBM12 SLC38A1 EXOSC5 NPTXR MED23 CRAMP1 MS4A8 VCAM1 BICC1 ZNF343 CCL17 SUCO
DDN CCN1 TRAJ32 LIMA1 PPIC CFAP298-TCP10L MSL3 PPM1A EIF3I CD55 HSPA1A PNRC2 NABP1 S1PR3 DCTPP1 CKB SPAG9 CREB3L2 TAF1B PDXP DUSP13B HGD LVRN PCYT1A CCP110
MFGE8 NEMF CDH13 SLC17A9 AKR7A2 DNAL1 TMEM167A ARMC8 BBS1 SH3GL2 ACVR2A COG1 HMX2 TRAF6 CFAP141 HNRNPA0 PLD3 MTFMT OSR2 TMEM184B BUB3 RPRD1A AP1S1 CINP ZNF69
SMG7 PVRIG KLHL9 LASP1 PIP4P1 CBX4 ERBB4 MFAP1 FBXL9P PRR5-ARHGAP8 CENPP CCDC177 ERP29 CLIC5 PIGT TAS1R1 UBTF FAM219B GCDH ESPN SAXO2 SVBP STAP2 ZNF326 CAMLG
GPALPP1 RBIS DUSP1 POMT2 ELOVL1 DDX19B GNPDA2 PSMG2 BIN1 CPEB4 PHETA2 ESYT1 ZNF839 VPS50 SLC7A11 UQCC5 NOL11 ZMYND8 LUC7L2 HMX3 KHDC1 IRX5 TK2 MYBBP1A PITHD1
SLC36A4 TMEM214 FLT1 SNAP29 YLPM1 PPEF1 CCNE1 CYC1 FAM131B ALDH8A1 PRORP STX8 SGO1 LEMD2 BRMS1L RAPGEF3 CIDEB TEX55 IFNGR1 NIT1 RPS6KB1 B4GALT1 ATP13A4 CCAR1 IFT56
NYAP1 TMEM179B PAAF1 ANAPC15 CNOT11 UGP2 GSS NETO2 ASXL1 GNL2 PLAAT4 RITA1 PAG1 ABL1 KDM5C PCBP2 ZBTB14 FBXO34 MKRN1 EXOC3L1 NUDT15 RASGEF1B ATXN10 PPOX MCM4
MAP3K12 GM2A TMEM138 WDR6 PLCG1 CALCB MMP9 PUS7 PXMP2 TULP3 CTTN PAXIP1 MRPL27 EXD2 SH2D6 DHX9 SLC15A4 XPO1 AGL ZC3H7A TGS1 OFD1 FAM107A NFIX EIF5A2
MCM10 RAP1B ZNF552 CTPS1 TRIM44 TRAV13-2 HRCT1 ITGAL CFAP61 DTL UBE2H SPAG5 ALDH2 SLC2A1 ZNF878 DTWD2 CREB3L1 ZNF597 ERCC4 ZNF782 HSD17B4 TBCD XPNPEP3 CLCN5 ARMC2
SLC35A4 AK4 TRPM4 CCDC117 TMEM200B SOCS5 ZSWIM9 TMEM244 TMEM273 AKAP9 TP53RK PROSER3 ABHD10 NR2C2AP DNAJC11 LRRC41 EMILIN2 TTF1 SUCNR1 SYCP2L GRM3 PRMT1 AMELX FAM174A IFT70B
AMN1 TMEM250 LAMTOR2 ZNF829 STYXL1 FZD3 PRSS21 SH3BP4 RUNDC1 NUDT22 CREB3 RFPL4B JAML SNX4 HMGN5 ZNF287 FAM131A COL3A1 BBLN TTC6 RMND5B SYNGR4 PRMT2 MPP7 ANKRD9
STAG2 FBXO11 GPBAR1 ECI2 RELCH ZNF790 PNISR FAM53C GCAT WARS2 EEF1B2 GAN ZNF785 PSMD11 BLTP1 ZIC2 SCLT1 ACTG1 MAGI2 MEIG1 CTXN2 HDGFL3 ZNF644 MCIDAS TIMELESS
RNASEH1 ACP3 NT5C3B NEURL1B TMEM181 LCA5 RANGAP1 RIOK2 ITGA7 CHAT L3MBTL1 INTS9 GMNN GPR141 PCDHB11 ZFR MMS19 WDR43 H2BC15 CABLES2 RPL8 OS9 SPARC GCH1 EPS15L1
EEF1E1-BLOC1S5 CYBB PKHD1 IFIT3 NDUFB8 MRPL54 CD79B TNKS2 BNIP2 SUOX BCDIN3D ZCCHC2 CYBC1 KRI1 DHFR ATG13 NET1 ARPC1A GTF2A2 FTL EDA2R CXXC4 CCNF ZNF629 C11orf24
ARF5 SPATA17 TRAF7 TRAV40 OR1N1 SOWAHC SPARCL1 WFDC3 PHF12 ZBTB37 TRAJ45 MPZL1 HMGB2 LIN54 CEP63 PSMC6 UBE4A ACTR5 ZSCAN25 SPACA1 EMC8 SUGCT LAMTOR3 GFOD1 FAM149B1
MRPL55 MCM5 RNF144A COPS3 DHRS4 RPL13 PTRHD1 FRAT1 CYCS GLCCI1 NF2 NDUFS7 ID2 NUP35 ZNF526 ASNSD1 FNBP1 TYW1B TNIP1 CFL2 CLU COG3 STOM LRRC37B LSM11
ABCA3 RAC3 ALKBH3 OPN3 RPLP1 FAM222A EFNA5 PXK SPOPL TIMM29 PAPOLG ZNF784 RAB32 CCR4 TBC1D2 TRAV22 MKNK1 TIMM9 DORIP1 FNDC3A TEDC1 SLX4IP LY6K PTCD1 EEF2KMT
HHIP RSAD1 USP27X MSRB1 MANEA MKI67 TMPPE SPCS2 HPN GNG10 WASHC2A OSBPL8 TRPM7 UBXN4 DNAAF5 DDX39B C1R HACD3 ARRB2 ARHGAP26 ST6GALNAC1 SFXN4 VSIR TSC22D3 ARMCX1
H1-10 FAM20B PRKD3 AGPS XKR9 DDI2 ACBD4 ZNF585B TGDS SLC7A7 RNF13 RNF10 L1CAM TMEM143 INSRR DDX18 FOXC1 TEDC2 DCTN5 ELOVL6 MBLAC2 KICS2 ABCF3 RMDN1 ARHGAP4
COL5A1 TNFRSF11A CILK1 CENPA PCM1 ERMP1 TLCD3A PLA2R1 SLC35B4 STK11IP SLC67A2 CNTNAP1 ENSA APOOL SLC25A53 TFIP11 GGPS1 DHRS1 R3HDM1 OR51D1 ARMC3 ABI2 DSCC1 PRDM2 OR4X1
LRRC8C PRKACB MRTFA COX5A PHF20L1 TMED10 WDCP MAOA VPS39 ZBTB6 PACS1 ZBED5 EPHX1 MMP1 BORCS5 SLC35D4 PCDHA10 CHAC1 RPL11 SEC22A KBTBD3 ZFAND3 NOP58 P2RX7 MXI1
OR5AS1 MIMS1 ELP6 GTF2IRD1 TNPO1 TBCK ARL13B H2AJ CCDC163 CACYBP MRPS30 LRRC47 MARCHF9 CD300LG BTBD10 EFEMP2 SPPL2A MAST3 DDIT4 MLYCD TNNC2 TMEM127 MAN2C1 PLAGL2 CCDC142
CTSZ HECA UBE2F-SCLY ZEB1 ST7L CACTIN MSL1 HS6ST3 BBS10 PNO1 SCNN1G TCEANC POU2F3 H2AC21 BOP1 CLOCK HPRT1 GPR156 PCYT2 PIK3CD CLTCL1 IL1RAP VPS37C WSB2 ZNF778
ACTR10 RHOT1 RANBP10 SLPI DNAJC17 BMP6 C19orf38 STK4 VASH2 SEC16A TET1 NDUFS6 MRPS25 RPS15A GPN2 TEX261 INO80B ZNF180 TMEM158 TIA1 RNF121 ZNF554 NFKB1 HIPK3 TTI2
PPFIBP2 SH3BP5L PIGA DTX3L MMGT1 UTP3 SIRT3 TMED5 PDZK1IP1 GPC2 OR2A2 ATP6V0D1 PLEKHB1 COMTD1 GPR137B C6orf120 CCDC181 IKBKB MAN1B1 TEX47 TSLIG3B NES NMI ASF1A NPDC1
TRPC4AP C1orf50 NDST3 ATP11B KRTAP7-1 ATP5PD TLNRD1 LTBP1 ZSWIM5 ARL4A NUP50 SLC35E1 OLA1 GCFC2 POLR2L ZFPM2 ASIC1 OR5D3 PLEKHH1 ABCB4 SLFN12L CETN3 DNASE1L3 SAT1 PPAT
TACSTD2 AJUBA SNX17 GRAMD1B CDADC1 VPS13D EME2 UROD RLIM BAP18 GET4 AFMID ARID5A MYOCD OR2AG1 ADAM20 GANAB RAD52 SCAND1 AKAP3 CEP126 MPZL3 RAB3IP EIF5B ZIC5
MAMDC4 MAB21L3 TRMT10C MRPS17 PEX13 C2CD3 NIBAN3 PHKA2 NDUFA5 TPD52L1 RPL22 TMEM183A ACTA2 ZSCAN30 PDPK1 DECR2 P2RY1 HDGF TEX22 GLUL TGFA DMTF1 NPPB HTATSF1 NEK7
HSD17B12 SLC48A1 TEX30 GFOD2 SYCP2 FITM2 OSBPL1A ANG NICN1 DGAT1 HSF1 SYNGR2 DNAAF9 BLTP3A MBOAT1 GSK3A RCCD1 THUMPD3 DGUOK FAM241A KLHL27 ELP3 ZNRF1 CCDC43 DHX29
ZNF37A CD27 SLC35F6 GEM KMT5B RPAP1 VPS13C HAUS5 ADPRM TMEM39A RIC8A PRR16 SLITRK1 PSMD14 C3orf38 RNF181 SCAMP5 EXD3 SLAIN2 ZNF512B PPP4R3A NKTR CHM RHOG ADAMTS6
KIF11 NAE1 MS4A2 SETBP1 NDUFV2 PCMTD1 FKBP7 ARFRP1 HACD1 CENPE USP54 DNAJC12 KLHL25 EPRS1 COG2 RSPH6A CLDN1 RIN3 MVP PROCA1 C11orf16 STARD3 FARSB AP5Z1 KIFC2
FHIT PPCS SCML1 SDHAF3 ACTBL2 GCNT1 SATB2 PCDHGB1 ZNF74 SLCO2B1 RFC2 P3H1 UBE2Q1 WDR48 KIAA0825 WBP4 ARFGEF2 ATE1 ARL3 HSBP1 RNF212 JDP2 JTB PGM1 MS4A6E
NKIRAS1 ZNF670-ZNF695 TSPAN12 PFKFB1 ABCC4 EGF CXorf58 STX11 MED20 CEP57 KCNH7 GALT PHF3 NR2C2 TNFRSF13C TARBP1 PYCR2 AKAP1 ATAD5 TRIM34 BMS1 ANKZF1 BNIP3L PRR18 RBMX2
C2CD2 IFITM2 FARP1 TUBG1 FOXL2NB SNRNP48 RPS25 PRKN NCOR2 NDUFB1 NUP93 FAH MRPS23 NSUN4 LRRTM3 ELFN2 PRRG1 ZNF496 SENP3-EIF4A1 ZNF654 ARHGAP28 DEPDC4 UCHL3 TCTA BCL6
NUBP2 TUBB4B KLF10 TSNAX MTR FAM241B HLX ADGRG5 BNC2 MBNL1 DNASE2 BRIX1 DHX15 MKKS C11orf65 S100A11 JAGN1 GAPVD1 TTI1 ZNF346 PTRH2 PPP2R2D CCDC88C DKC1 MRPS10
PPP2R5D NIN RAMP1 ZNF616 EIF3G PCIF1 MFHAS1 PSMC1 HPS4 KCNC3 EIF3E CHSY1 ACO2 INCENP GAMT ARV1 SMC3 PDLIM5 CCDC28A-AS1 DDX17 MOB4 YPEL5 NOAZFP SOAT2 TMEM256
ZNF319 FNBP4 HS1BP3 MICU1 SLC25A20 MATN3 CHRAC1 LSP1 BDH2 FAM240A TUFT1 EMC3 MBNL2 OGFOD3 WARS1 ZNF418 USP10 FN3KRP ATG16L1 CST3 NPL YIF1B RHOC NDUFB2 MRPL52
KIF24 SETD2 MDFIC TM4SF5 LMBR1L PRUNE2 TGIF2 SGPP2 METTL14 CRIP1 DHX34 BBS7 TRIM6-TRIM34 PXDC1 FAM229B RAB3GAP2 RPGR ZNF79 RNF166 C9orf78 C6orf62 CEP120 CLCF1 TMEM254 RSBN1
NADSYN1 SNRPE EPHA6 EIF2AK1 SRPRA PROZ ADRB1 ADAP2 BSN PURA TENT4A MTG1 PTPRZ1 UBR3 QDPR TRIT1 FAM8A1 KCNE2 PRRC2B MARCHF6 SMIM30 CREB5 C4orf46 NQO2 TMEM45A
TNFSF10 PARVG COX19 LAGE3 GDPD1 LMBRD2 PRDX6 PIGO SULT1A1 YRDC MORN2 RAB11B PRPF3 ICAM4 CBX5 LRIG2 PTK6 ADAM12 CYLD MCTP2 RNF41 DRC2 GFM2 ZC3HAV1 ARG2
KCNMB3 C11orf96 NACC2 CFAP206 SEMG1 KREMEN2 CAMK2N2 RPS6KA2 FUOM GOPC NDUFA7 CNPPD1 RAB3C CFAP251 TSNAX-DISC1 COG7 FLYWCH1 ZNHIT1 SPRING TOPBP1 KXD1 ST3GAL6 PTPN14 EPM2AIP1 KIF4A
TOR1AIP1 DHDH HEMK2 UAP1 HNRNPA3 GSTP1 ZBTB2 MCUR1 PDLIM7 ANGPTL2 LCMT1 TMEM117 GIMAP7 VEGFC TSR2 SLC17A2 SH2D3A UBE2E1 DOLPP1 TSGA10 PICALM USP22 ZDHHC9 SLC29A1 ARPIN
SLC12A1 TPRA1 ADGRB1 HOOK1 PACC1 TMSB15B FBXO48 PARP11 FAM151B ARHGEF2 ZNF846 KPNA3 FAM187A FOLR2 ENG KDM4C NSUN7 BAK1 XRN2 GUCD1 NIPAL1 ARHGEF37 SGCG PSAP NSL1
CFAP44 PABIR1 NBEAL1 UNC45A LARS2 DNASE1L1 SMPDL3A DUS3L NLRC3 CYB5D1 TRIP10 FKRP ATP1B3 ADCY6 CCNB2 NDUFA1 KLC2 RPIA USF2 TRAF3 KSR1 C4orf36 SYNE2 AQP3 BATF3
LRCH4 FAAH2 FAM228B TMEM9B TAF2 NINL RUFY1 SLC25A42 TCF7L1 TNFRSF1A TRAJ7 RBM34 PARD3B CETP PPP5C PITPNM2 CNOT12 RHEB LRRFIP2 COX6B1 SEC61G MYH9 TBCEL SLC30A1 CNGA1
KIFAP3 CLTC DBT BLMH SOX13 CCDC62 ATL2 IL17RA GMEB2 CCDC107 MOSPD2 PRDM5 CFAP300 LIX1 CPOX EXOC8 GTF3C6 LRCH3 PCDHGA1 RHAG BMPR1B CRAT TRAPPC6B RTN4RL2 C3orf86P
FOXI3 LRP5 NEK8 SKI GLT8D2 TMCC2 ZNRD2 ACTR1B EMP2 FAM234B C1orf52 IL32 RPS21 ADAM22 OR6C65 BCO1 CD2BP2 TCTN1 SCP2 SBF1 CRTAM ANO6 MAPK1IP1L ELF4 ZNF212
EI24 WDR5B TNIP2 KPNA4 SLIT2 B2M PSMC3IP PADI2 MTIF3 MX2 ACAP2 SRSF2 ALKBH6 TARBP2 SLCO3A1 CACNB4 MON1B PAQR3 NHLRC1 CDCP1 DDR1 RPSA LLGL1 SKP1 MYO1G
TRAJ20 EPHA5 FERMT2 CHKA EVI2B GTF2H1 YTHDF3 CCNL1 ZNF608 ZNF586 EMILIN1 SPATS2 PBXIP1 EIF4A3 MADCAM1 PKIA FASTK ZNF823 EIF3A RPUSD1 S1PR2 AK2 STARD4 SGO2 H1-1
TRAJ44 CLBA1 IGLV3-19 SLC31A2 TMEM8B ITGA2 CPB1 SERBP1 TNFRSF10A NSD3 ASAP1 PIR ZNF512 SH2D5 TMEM14A TUBGCP3 SLAIN1 ALCAM PET117 MEMO1 SLC45A3 FERMT3 ACSF2 FEM1C DGCR2
GRN TXLNA FNDC8 DDX3X LRRC71 WDR62 ZNF3 ZNF260 ILDR1 RPL13A JMJD4 KIAA0319 PEBP4 PRKCB TOP2A HES4 MAX OGFRL1 EIF4E LECT2 PURG DNAH11 ZNF524 TRAJ27 SNTA1
SNX32 ABCA7 BRAT1 VLDLR FLNA TTC3 AMIGO3 DENND1B ASZ1 ANKRD46 TLE5 PTER AP3B1 PPP1R15A PHF20 RPL32 SNRPF ERLIN1 SEL1L DNAJB4 ATP5PO DNAJC14 ZNF671 BTD EOMES
GYG1 FIS1 SCN11A C18orf54 GPN3 USP40 GNA13 PRPF4 GPATCH3 PAOX ZNF222 BBS2 VPS53 ATF3 CRYBG3 PDCL3 MYO1A MS4A1 ZMAT1 KLHL23 CSNK2B PSMB10 NR1D2 IFT81 ATP2C1
SDF2 STYX SEC24A HSP90AA1 ZNF517 AQP6 GPR108 SLC1A1 E2F8 FH IFNA2 ZNF610 TRUB1 TBC1D13 CHMP2A TUSC2 CXCR5 LRRC37A3 COQ10B TMEM208 ABCF2 PLK2 LAMB1 GUF1 GPANK1
TRAJ49 IFNA8 IARS2 NTRK1 IRAK2 PIGP GALNT7 FAM32A ACD CHST2 RMC1 SLK SACS LEO1 APOL1 NEUROG2 DNASE1 NECAB3 NRDC RUNX3 CHTF8 SLC26A2 TNFSF4 RPA2 LRRC45
ZNF724 MYC SCYL2 BMPR1A RNF11 SELENON SETD6 RBKS IDH3G ANKDD1A UTP15 SULT4A1 CD69 CCDC126 DCLK2 KLHL42 YWHAQ TRABD2A ARFGAP2 ARMC9 METTL15 ERGIC1 SPAST ARSK SLC12A8
CDC25A PDE3B CSTB FSIP1 SFN LRTOMT PTPN12 LCN15 GMDS C20orf96 ITGB3 SYDE2 MAK DRAM1 LRRCC1 GLYR1 TEAD4 SRSF11 ETAA1 BATF ZNF740 DRC11 SARAF LEPROTL1 SLC44A1
DUSP3 WDFY4 ZNF266 MARK3 GPATCH8 FCHO1 COX20 ST20 MLLT1 FAM3C POLR1F SF3A2 DLX5 RSAD2 RTN1 TCP11L1 EHD3 DUSP23 PDXK SLC38A10 SLC25A4 CHCHD4 SELENOO NIPSNAP1 FCRLA
TEX14 TIPE1 DNAJB5 TBX18 ZNF100 SMYD5 RETSAT NOP16 ZNF354C PDCD6IP KATNBL1 BBX C3orf52 EPSTI1 DKK1 NAP1L5 YES1 OSBPL9 ZNF639 AXDND1 MYCBPAP PHC3 ARL6IP1 ABLIM3 HEY2
ZFAT PRR7 EPHB4 ATXN2 EPG5 SPR TMIGD2 NSUN3 XRCC2 KIF1B TUBD1 CAPN15 HADHA RFC5 QNG1 NUCB2 LBH QTRT1 FEM1B ATG4C TNKS DISP3 ATRAID HSP90B1 MRPL22
MAN2B2 DAB1 OCIAD1 C6orf141 CDKL2 ZNF768 C1orf141 MRPL40 FBXO15 BORCS7 NUDCD3 PLAG1 DCBLD2 ADAT1 MYH10 TTC16 KBTBD6 MRPL2 RPL30 TIMM21 MTRFR CCDC51 IGLV3-16 DNAJC16 PTGES2
C1orf74 SHMT2 NCS1 ANP32E PANK3 FAM222B ESPNL PYROXD1 NUDT7 TEAD2 MRPL57 SLC25A17 NUP133 CLEC2D NCOA2 FAAP24 RCSD1 KRTDAP QTMAN EGLN3 FAR1 PIK3CB HEATR5B CXXC1 TOR1B
TM7SF2 OCEL1 NDUFC1 PAX8 GPX1 RNASE10 ZNF814 CHST15 BCL9L CCNG2 MST1 KLHL4 RNF128 ITGA2B RTL5 TULP2 ZWILCH RNF135 CEP95 ADAM17 CDC34 IGKC TRIP6 MAFF PPP1R14B
GORASP2 GYPC MARCHF7 APOLD1 PSMA5 PIM3 RREB1 PCDHGA10 SUGP1 SCN1B BMF APOBEC3C PCTP ZZZ3 THAP5 GET3 EML5 TMEM42 RGL1 MARCKSL1 PDAP1 PCDHGB3 LAMA3 DCLRE1C WDR18
SMPD1 STARD10 SMARCA2 WDR20 LY75 SH2D4B SOCS1 ATP6V0C PPCDC AKR1C3 KCTD4 BCAS3 ACOX3 FAM204A NMUR1 CD48 MTARC1 FASTKD2 RNF170 N4BP3 RAB10 AGFG2 SETDB2 TMEM217 SYPL1
DNAJC10 PM20D1 SMC2 PTS UBE2J2 MORN4 IFNAR2 EMC9 TXNDC11 SNX18 NCAM2 GABRQ BCORL1 FAM110A KIN RHOBTB2 GIPR THUMPD2 RAB5A BCAS2 CZIB PINLYP ATP2B1 SPATA18 TMEM47
UTP14A BRD1 KHDRBS1 TMEM245 FAM227A UQCC2 CREBZF CC2D1B HSPH1 CELF1 FAM156A TMEM187 SEMA6A ROMO1 RNF5 ZMPSTE24 NDUFAF1 ZNF841 RNF144B CLC ZHX2 SDHB ARHGAP12 LAMP1 RAB20
ARMCX4 NUP205 EFCAB14 MTFR1 ZNF747 SERPINB2 ZNF713 RDH10 NRARP LYL1 MSL2 ARC SIM2 MEOX1 PRNT ERFL NOC2L MAPDA VPS51 FZR1 CAMSAP2 FKBP9 NUDT12 BRPF1 SLIRP
CEP19 FBXL18 FOXP2 ABHD5 RPS8 SFXN3 TBX21 POLR3GL RPL23A CD63 CXCL3 RPL18 CCDC122 SATL1 PPID GPR157 PSME2 CDC37 PRKAG1 CDKN2AIP LZTS3 NUDT4 THAP8 KAT6B SMIM26
ECM2 BOD1 TSPYL2 GATM TLL1 STX16-NPEPL1 ZNF706 TEX10 B3GLCT INSIG2 OGA IGFL3 DNAH10 ETNK2 KCTD17 RBM8A HCCS SEPHS1 TSPAN33 OSBPL10 BMPER MX1 RB1 AMD1 NAXD
TPCN2 NEK6 IFT140 ELOA DHX33 NICOL1 MOK EIF2S3 TNFRSF11B EBP RMI1 TTC4 SP110 XAB2 FDXR CLDN3 VAX2 POLL ZBTB32 PECR LRP12 ZNF175 FAM114A2 ACBD6 HEBP1
SPEM2 ITPRIPL2 EFHC1 FAM171A2 MVK USP44 SZT2 SDK1 DUSP16 STC1 NMT1 CBX3 ZFP36L2 ZNF71 MAP4K1 KHDRBS3 CCNB1 ATP7A DLGAP5 BET1 ANKRD26 TAF5L AMACR KLHL32 MANEAL
FYN IPO8 CHLSN MLLT3 RALGAPB SLX4 TFG H2AC12 POU1F1 MYO1E PKLR ZNF567 MYO1D C1orf232 INTS10 UNG CFAP97D2 CABP4 EAF1 ZNF92 GLRX3 NPAT VAT1 BTAF1 PDE10A
TNFSF12 RPL17-C18orf32 SNX8 FAM124A ZCCHC8 COXFA4L2 CCDC3 UBA6 FAM185A H2AC1 CASTOR3P METTL17 PLSCR1 ATG12 KIAA0040 TOMM40L AFG2B ZNF227 INIP KANK1 CHTOP VWDE H2AZ1 JAK1 JMY
GK USP12 RGS1 LGALS1 RBMS2 LETM1 ZNF215 IFI44L MROH8 DPY19L4 KDM4D EEF1A1 DARS1 SOX6 TMSB4X USP46 H2AC6 COMMD1 MAP3K9 DLAT EML2 WDHD1 CUL7 VEGFA TRAV10
DENND5B LHFPL2 STIMATE PLCB3 SGTA CWC15 CBR3 RINT1 TSTD2 ITPA AICDA ZNF584 SNX15 LPAR6 ANXA3 CLNS1A SRGAP1 STOML1 GALC LYSMD2 TAB1 BRD9 SURF2 ZNF681 RNASEL
LRRC42 NPRL3 ZNF628 SH2D4A ZKSCAN1 TMEM79 MMUT DCAF11 BCL6B SIVA1 MAEL VPS8 MAPK1 TIMM17B SNX21 TBCA CYS1 PTX3 SPIN2B RASSF8 C15orf40 HMCN1 SOCS4 ZSCAN32 TOM1L2
MTHFD2 MTMR2 STARD7 UBE3C TUB OR51J1 STOML2 GLYATL1 HOXB6 KRT8 PVR PER2 IFNAR1 OR4C15 ATAD2B ABHD18 IL17RB CENATAC APOO PBX4 ZNF624 ERICH3 KDM5D CETN2 AFG1L
NEK4 TNFSF14 ARL6IP4 MAP3K6 TTC19 ESRRA TBC1D32 PPP1R12C CDK5RAP1 RBFA HMGA2 UFL1 METTL23 RBM10 ATP1B2 RCN2 SERTAD2 PLRG1 DDX31 ALDOA RCC1 KIF27 CXCR4 RPS5 PXN
OOSP2 ZNF579 MKX GGA1 IFFO2 SMIM13 NCR2 FKTN CDC37L1 SCMH1 CYB5R4 SRXN1 SPPL3 LCLAT1 TXNIP HEATR5A BCAR3 NDNF ZNF569 PATL2 RPP30 CEPT1 RPS18 BSCL2 RPAIN
DNAJC19 OR2AG2 TCF12 TXNDC5 ARL2 STARD9 SLBP MAN1A1 CEP89 SPIRE2 SEPTIN1 SPPL2B FOXL2 CXCL2 TMEM247 DACT3 LAMTOR1 PAN3 CARF CTC1 TAPBPL DGKH ALG10B PDS5B TALDO1
APOBEC4 DPEP1 SLC22A5 SLC27A5 ETFB GCG MOSPD3 ZNF672 LMLN YARS1 SLC25A36 CCDC185 SPI1 GOLGA7 ZFP90 IFRD1 NUS1 ANKRD33B LSM8 RASA2 PLXDC1 DMC1 RPS2 GAS2L3 KIF3A
GTF3C4 SLC25A6 C5AR2 VWC2L HOMEZ APPL2 ACTMAP COX7B2 ZNF776 RFX1 AGBL1 HSPG2 ZNF655 SLC17A7 DNM1L ZSWIM7 TMEM60 SEC14L2 KDELR3 ITGB4 DLGAP1 PIP4P2 LDHAL6B ERCC2 SLC17A5
